# germ cell differentiation variant WBPhenotype:0000894

Organism: Caenorhabditis elegans
Source: WormEnrichr library Phenotypes WormBase 2018
Set type: genes associated with a phenotype

Genes (10):
- apx-1 (Anterior pharynx in excess protein 1;Delta-like protein;EGF-like domain-containing protein)
- rfs-1 (RAD51-like protein 1)
- Y75B12B.11 (DUF7808 domain-containing protein)
- ego-1 (RNA-directed RNA polymerase)
- dsl-5 (Delta-like protein)
- cye-1 (G1/S-specific cyclin-E)
- pro-1 (Pre-rRNA-processing protein pro-1)
- mex-3 (Growth-regulating factor;K Homology domain-containing protein)
- arg-1 (Delta-like protein)
- T10B5.3 (Small-subunit processome Utp12 domain-containing protein;Utp12 domain-containing protein)
